# extracellular region (GO:0005576)

Organism: Mus musculus
Source: miEAA, GO Annotations indirect mature

microRNAs (314):
mmu-miR-135a-5p mmu-miR-344d-3p mmu-miR-1949 mmu-miR-1199-5p mmu-miR-466e-3p mmu-miR-466l-3p mmu-miR-466p-3p mmu-miR-1b-5p mmu-miR-125b-5p mmu-miR-185-5p mmu-miR-23a-3p mmu-miR-7073-3p mmu-miR-214-3p mmu-miR-5101 mmu-miR-297a-5p mmu-miR-143-3p mmu-miR-876-3p mmu-let-7c-5p mmu-miR-219a-5p mmu-miR-19b-3p mmu-miR-136-5p mmu-miR-743b-3p mmu-miR-193a-3p mmu-miR-29a-3p mmu-miR-9-5p
mmu-miR-216a-5p mmu-miR-203-3p mmu-miR-33-5p mmu-miR-692 mmu-miR-32-5p mmu-miR-155-5p mmu-miR-7214-5p mmu-miR-466m-3p mmu-miR-181d-5p mmu-miR-880-3p mmu-miR-1929-5p mmu-miR-434-3p mmu-miR-98-5p mmu-miR-1894-5p mmu-miR-363-5p mmu-miR-455-5p mmu-miR-1264-3p mmu-miR-590-3p mmu-miR-17-5p mmu-miR-1970 mmu-miR-351-5p mmu-miR-212-5p mmu-miR-1967 mmu-miR-764-3p mmu-miR-384-5p
mmu-miR-16-5p mmu-miR-344e-3p mmu-miR-128-3p mmu-miR-466q mmu-miR-466o-5p mmu-miR-297c-5p mmu-miR-96-3p mmu-miR-669m-3p mmu-miR-324-3p mmu-miR-200c-3p mmu-miR-212-3p mmu-miR-466a-5p mmu-miR-142a-5p mmu-miR-135b-5p mmu-miR-30a-5p mmu-miR-125b-2-3p mmu-miR-410-3p mmu-miR-758-3p mmu-miR-24-3p mmu-miR-466i-3p mmu-miR-3104-3p mmu-miR-680 mmu-miR-7b-5p mmu-miR-669f-3p mmu-miR-23b-3p
mmu-miR-1960 mmu-miR-216b-5p mmu-miR-141-3p mmu-miR-466p-5p mmu-miR-669c-5p mmu-miR-20a-5p mmu-miR-378b mmu-miR-30d-5p mmu-miR-122-5p mmu-miR-466o-3p mmu-miR-5127 mmu-miR-466l-5p mmu-miR-186-5p mmu-miR-3470a mmu-miR-1188-5p mmu-miR-3110-5p mmu-miR-100-5p mmu-miR-3085-3p mmu-miR-146a-3p mmu-miR-3108-5p mmu-miR-145a-5p mmu-miR-5135 mmu-miR-329-5p mmu-let-7f-5p mmu-miR-7a-1-3p
mmu-miR-1192 mmu-miR-1843b-5p mmu-miR-21a-3p mmu-miR-669c-3p mmu-miR-466i-5p mmu-miR-3066-5p mmu-miR-222-3p mmu-miR-301b-3p mmu-miR-200a-3p mmu-miR-875-3p mmu-miR-743a-3p mmu-miR-297b-3p mmu-let-7d-5p mmu-miR-3473b mmu-miR-504-5p mmu-miR-34b-5p mmu-miR-669o-3p mmu-miR-760-3p mmu-miR-211-5p mmu-miR-466d-5p mmu-let-7g-5p mmu-miR-99b-5p mmu-miR-7a-2-3p mmu-miR-146a-5p mmu-miR-3064-5p
mmu-miR-688 mmu-miR-26a-1-3p mmu-miR-5119 mmu-miR-3095-5p mmu-miR-3087-3p mmu-miR-1198-5p mmu-miR-3065-5p mmu-miR-712-5p mmu-let-7b-5p mmu-miR-1961 mmu-miR-452-5p mmu-miR-377-3p mmu-miR-149-5p mmu-miR-134-5p mmu-miR-3473c mmu-miR-5123 mmu-miR-221-3p mmu-miR-466a-3p mmu-miR-544-5p mmu-miR-1187 mmu-miR-706 mmu-miR-26a-5p mmu-miR-335-3p mmu-miR-196b-5p mmu-miR-1843a-5p
mmu-miR-466b-5p mmu-miR-139-5p mmu-miR-146b-5p mmu-miR-669a-3-3p mmu-miR-382-5p mmu-miR-106b-5p mmu-miR-687 mmu-miR-574-5p mmu-miR-1894-3p mmu-miR-362-5p mmu-miR-3473a mmu-miR-30c-5p mmu-miR-3086-3p mmu-miR-759 mmu-miR-466f-3p mmu-miR-1b-3p mmu-miR-339-5p mmu-miR-296-3p mmu-miR-5098 mmu-miR-494-3p mmu-miR-709 mmu-miR-34a-5p mmu-miR-3079-5p mmu-miR-1931 mmu-miR-3097-5p
mmu-miR-181c-5p mmu-miR-369-3p mmu-miR-539-5p mmu-miR-499-5p mmu-miR-154-5p mmu-miR-693-5p mmu-miR-10a-5p mmu-miR-1195 mmu-miR-140-5p mmu-miR-96-5p mmu-miR-3074-2-3p mmu-miR-665-3p mmu-miR-3083-5p mmu-miR-1928 mmu-miR-878-3p mmu-miR-125a-5p mmu-miR-690 mmu-miR-764-5p mmu-miR-466n-3p mmu-miR-421-3p mmu-miR-126a-5p mmu-miR-99a-5p mmu-miR-876-5p mmu-miR-599 mmu-miR-340-5p
mmu-miR-2136 mmu-miR-3082-5p mmu-miR-6365 mmu-miR-132-3p mmu-let-7a-5p mmu-miR-670-5p mmu-miR-425-5p mmu-let-7i-5p mmu-miR-541-5p mmu-miR-1971 mmu-miR-3057-3p mmu-miR-669o-5p mmu-miR-338-3p mmu-miR-7234-5p mmu-miR-343 mmu-miR-3102-5p mmu-miR-466b-3p mmu-miR-380-3p mmu-miR-3057-5p mmu-miR-223-3p mmu-miR-501-5p mmu-miR-224-5p mmu-miR-1981-5p mmu-miR-362-3p mmu-miR-466d-3p
mmu-miR-208a-5p mmu-miR-497a-5p mmu-miR-451a mmu-miR-871-5p mmu-miR-509-5p mmu-miR-453 mmu-miR-30e-5p mmu-miR-741-3p mmu-miR-376c-3p mmu-miR-10b-5p mmu-miR-1a-3p mmu-miR-511-3p mmu-miR-1896 mmu-miR-669n mmu-miR-804 mmu-miR-669a-3p mmu-miR-1943-5p mmu-miR-148a-3p mmu-miR-29b-3p mmu-miR-466c-3p mmu-miR-15a-5p mmu-miR-381-3p mmu-miR-27a-3p mmu-miR-181a-5p mmu-miR-144-3p
mmu-miR-592-5p mmu-miR-669g mmu-miR-297b-5p mmu-miR-204-5p mmu-miR-290a-5p mmu-miR-467g mmu-miR-3470b mmu-miR-181b-5p mmu-miR-467f mmu-miR-466e-5p mmu-miR-298-5p mmu-miR-3082-3p mmu-miR-129-1-3p mmu-miR-193b-3p mmu-miR-546 mmu-miR-292a-5p mmu-miR-203-5p mmu-miR-742-3p mmu-miR-199a-5p mmu-miR-684 mmu-miR-466k mmu-miR-1903 mmu-miR-206-3p mmu-miR-1897-3p mmu-miR-196a-5p
mmu-miR-3572-3p mmu-miR-3073a-3p mmu-miR-3961 mmu-miR-34a-3p mmu-miR-329-3p mmu-miR-3105-5p mmu-miR-3089-5p mmu-miR-150-5p mmu-miR-1930-5p mmu-miR-495-3p mmu-miR-503-5p mmu-miR-3064-3p mmu-let-7e-5p mmu-miR-7a-5p mmu-miR-19a-3p mmu-miR-30b-5p mmu-miR-31-5p mmu-miR-466f mmu-miR-5116 mmu-miR-1839-5p mmu-miR-374b-5p mmu-miR-142a-3p mmu-miR-129-2-3p mmu-miR-210-3p mmu-miR-5103
mmu-miR-1912-3p mmu-miR-34c-5p mmu-miR-450b-5p mmu-miR-466c-5p mmu-miR-543-3p mmu-miR-882 mmu-miR-124-3p mmu-miR-129-5p mmu-miR-1897-5p mmu-miR-5125 mmu-miR-7013-3p mmu-miR-190a-5p mmu-miR-320-3p mmu-miR-702-3p
